UDP-N-acetylglucosamine 2-epimerase activity
Bos taurus, Gene Ontology annotations

Catalysis of the reaction: UDP-N-acetyl-D-glucosamine = UDP-N-acetyl-D-mannosamine.

Identifier: GO:0008761
Parent terms: is a racemase and epimerase activity, acting on carbohydrates and derivatives
Aspect: molecular function
Evidence codes: IBA biological aspect of ancestor; IEA electronic annotation

Genes annotated directly (1):
- GNE (glucosamine (UDP-N-acetyl)-2-epimerase/N-acetylmannosamine kinase): enables, IBA; IEA
